# eukaryotic translation initiation factor 3 complex (GO:0005852)

Organism: Mus musculus
Source: miEAA, GO Annotations indirect mature

microRNAs (7):
- mmu-let-7e-5p
- mmu-miR-125b-2-3p
- mmu-miR-149-5p
- mmu-miR-224-5p
- mmu-miR-3065-5p
- mmu-miR-3473d
- mmu-miR-674-5p
